Organism: Homo sapiens
Source: Rat Genome Database disease ontology annotations
Evidence codes: IAGP association of genotype and phenotype

Genes annotated directly (1):
- PPOX (protoporphyrinogen oxidase): IAGP from ClinVar; IAGP from OMIM; IAGP from ClinVar PMID:12699245; 3 more

Disease: Variegate Porphyria, Childhood-Onset
A rare disorder of heme biosynthesis characterized by severe PPOX deficiency, onset of photosensitization by porphyrins in early childhood, skeletal abnormalities of the hand, and, less consistently, short stature, impaired intellectual development, and seizures. Caused by homozygous or compound heterozygous mutation in the protoporphyrinogen oxidase gene (PPOX) on chromosome 1q23.
Identifier: DOID:9007255
Synonyms: Variegate Porphyria, homozygous variant; VPCO
Parent terms: is a variegate porphyria
